GO term: tRNA (guanosine(34)-2'-O-ribose)-methyltransferase activity
Species: Candida dubliniensis CD36
Database: Gene Ontology annotations
Description: Catalysis of the reaction: guanosine(34) in tRNA + S-adenosyl-L-methionine = 2'-O-methylguanosine(34) in tRNA + H+ + S-adenosyl-L-homocysteine.
Identifier: GO:0106340
Synonyms: tRNA (guanosine(34)-2'-O)-methyltransferase activity
Parent terms: is a tRNA (guanine) methyltransferase activity
Aspect: molecular function
Evidence codes: IEA electronic annotation

Genes annotated directly (1):
- CD36_87310 (tRNA methyltransferase): enables, IEA
